MZ in inferolateral temporal cortex
Homo sapiens, Harmonizome dataset Allen Brain Atlas Prenatal Human Brain Tissue Gene Expression Profiles

Set type: tissue
Association: gene-tissue associations by differential expression of gene across tissues
Measurement: gene expression by microarray

High expression (641):
C1orf210, LY6G6C, KLHL29, CAPN13, KRTAP5-11, GDF3, LINC00954, CLIP4, ODAD1, CARD14, ZNF160, PRSS8, POM121L8P, LEUTX, ANKRD50, TRIM64EP, POU2F3, ZNF681, PCDHB13, GGTLC1, PCK1, CSNK1G3, NDUFAF2, ZNF708, CT47B1,
HIGD2B, ZNF733P, CNTFR-AS1, NBEAL1, RNMT, ZNF124, BACH2, ZNF92, ZNF675, PRF1, CSF2RB, MCUR1, INTS1, SBNO2, ZNF391, CEP85L, UBAP2L, CSDE1, QRFP, TAF6, ZNF678, ZNF726, USP15, ZNF254, SLFN12L,
RALGAPB, NUTM1, MEX3D, NNT, LURAP1, RLIM, LGALS9B, MICALL1, CSH2, ZNF714, TBX6, GPR63, NTNG2, ZNF676, DLGAP1-AS2, OR2T34, DCAF13P3, COMMD6, ZNF595, ZNF408, UNKL, IHO1, ZNF492, ZCCHC14, SRSF10,
MUC21, ZNF680, CYP4F2, NCOA3, ZXDC, OR4K1, ZNF91, DDX20, HJV, ZNF100, CLEC4E, VPS4B, POP1, OR6M1, TXNL1, SLC25A34, LINC02914, WDR44, TRA2A, SYDE1, PPP1R3F, CARNS1, STRBP, ZNF223, SERPINB7,
LZIC, PCNT, FAM193B, MPC2, LOC730110, ZNF761, NHSL3, ZNF273, PSG9, NFYC-AS1, ZBTB20-AS1, GBP3, ZNF43, RPS4Y2, BRD10, LPGAT1, CAPN15, SET, GNPNAT1, CHIA, RBBP4P1, ZNF738, DOT1L, ZNF56P, SLC46A1,
HMGB4, PPP2R5E, PTGFR, FAM168B, NOA1, ZNF85, MAGEA9, DHX29, OR6N1, ANKRD17, ZNF430, GTF2H5, IFNL1, ERMN, ZNF813, ZNF429, BIRC6, AFAP1-AS1, SEPTIN14, PCDHA9, PGLYRP4, AP3S1, CES1, BCL2L11, CUX2,
KLF17P1, ESRRB, TENT4A, UBXN7, ZNF208, NDUFS5P7, ZNF562, LINC01114, FBXO28, ZBTB33, H1-8, ZNF117, TRPV4, ZNF66, ORM1, CLDN19, SHOC2, MLLT6, AMMECR1L, ZNF736, FCRL2, DNAH17, ZNF728, RWDD4, SORCS3,
ZNF99, ZNF962P, ZNF730, RPS15A, RPS27A, DDX10P2, ZNF141, TNKS, ZNF479, GAPDH, RPL37A, RPL7, LOC100272216, LOC100131479, SERPINA6, C2CD4C, ZG16B, CCT6A2P, MYO1D, EZHIP, APOBEC3H, HAMP, RSPRY1, TAS2R7, SUCNR1,
TTC3, PLEKHG6, LINC00242, LGALS12, TBC1D4, CCDC112, ZNF737, BLTP1, TAF4B, FBRSL1, RPL5, ITK, NUP50, KLRF1, NLRP8, SBNO1, SLC45A3, ZKSCAN3, MBOAT4, ZNF626, DOCK7, ABCC5, TMEM33, FBXW10B, ERBB4,
KRABD2, KRTAP4-8, ZC3HAV1L, HHEX, C5AR1, MTCL3, FNBP1L, NSA2, SLC38A11, SNAI3-AS1, ZNF414, RPS8, IL2RG, RPL22, NRROS, PDE12, LARGE2, OR5T2, LOC100132658, LRRC7, LMX1B, ZNF347, TAS2R39, KIR2DL1, CNOT6,
ACTL7A, MARCHF5, PXYLP1, NPY4R, FGD4, RFX7, SLC16A5, LINC01554, IQCJ, USP33, WASHC2C, TMEM120B, GGA1, RBM22, RGS5, CBX3, FABP1, LINC00622, CD244, TNFRSF11A, RPL23A, LEF1-AS1, WNT8B, GPR132, IGLON5,
EIF3M, HOOK3, RB1CC1, TMEM86B, NLN, PIGW, VPS35L, OR10G7, PDCD2, CA7, MCF2L, INSR, GOLGA4, SEBOX, CDK15, GPAM, FABP7, RC3H1, LOC100129034, ABCA12, ERCC4, LY6D, SLAIN2, IL10, MGAT5,
CLCN1, CAPZA3, SLC4A7, TSBP1, LRRK1, KLHL9, IPO4, SUMO2, OR13J1, PBRM1, HHATL, GDF5, TMEM71, LINC00479, CR2, SLC36A3, NCKIPSD, UTP11, PDZD8, MS4A15, ZNF431, OR5M3, GLP2R, KCNK16, SLC25A2,
SH3BGRL2, RPL15, TASOR2, CHRNG, RRP15, B4GALNT4, GJA10, UBR1, SHANK1, ZNF812P, PDSS2, AZIN1, CCT6A, ATAD3C, SNTG1, TLR5, DND1P1, IGBP1, RAPSN, WNT1, HGFAC, SLC27A6, GABPB1-IT1, KY, ZNF644,
SLC23A2, ALDH18A1, PLXNA4, EBF4, OR2G6, RPL6, CGA, CCDC85C, ZBTB10, TRAK2, C1QTNF8, SUMO4, RPS23, LGALS13, C7, PRKDC, ZBTB2, SLC4A5, FBXL19-AS1, PRR34, TONSL, NAT9, CYP3A4, LRP3, LOC100131360,
BCL2, TIPARP, SRFBP1, RAB39A, ZNF493, NDUFS5P2, DUSP8P1, IQCN, SIM2, F2R, ZNF619, OBSCN, TIMM9, GID8, MCM3AP-AS1, EMCN, LINC00294, RPL27A, C1QTNF4, SCGB1D4, MAP3K11, ZBTB8B, MBOAT2, KCNG4, WNT2B,
MYOG, TMEM119, NOPCHAP1, HERC4, CYSLTR2, RNPC3, SAMD1, TCF4, GAB4, MAP4K5, POLH, GP1BB, FSIP2, CA4, MNAT1, WIZ, OBI1, RBSN, SH3PXD2B, USP42, F5, VASH1, TNF, EIF2S3, IBTK,
MALT1, TENT5C, IL32, DLX3, IPO5, OTUD6A, ARHGEF38, SPACA3, TGS1, CAMLG, PTGIR, MAGEC2, CCDC196, SLC25A25, TP73, C16orf78, STRN, ZNF138, HBD, MON2, RNGTT, EIF3H, STK31, CBLC, GPR137C,
ZNF600, RPS21, ZNF568, NPW, C8orf58, TMEM209, PRR14L, ZNF550, WFIKKN1, ACSM2A, WDR36, SHPRH, ZNF507, ARL14EP, CNR1, LRRC8C, RPS25, ZNF322, GZMM, SLC1A7, SGCA, TWF1, LRRC10, DLGAP2, DCP2,
RPL36A, DEFB123, ZNF468, WDR86, ST3GAL6, ST6GALNAC2, RPS4X, HCG18, COX6C, EIF3A, USP13, TPGS1, HBS1L, URB1, ADARB2, SLC5A4, HDX, FAM167B, LINC00997, OR52N4, LYPLA1, GMEB1, RPL26, DDHD1, ZNF592,
MEFV, ITGA5, SCGB1D1, MRPS10, FGF8, CD93, FLJ42627, PPP1R15B, BCR, RELN, OR1L6, YES1, ADGRE3, ZNF652, ZNF826P, CYSLTR1, RPSA, TGFBR3, FASTKD2, RNF182, LZTS1, DYNLT1, TCF7, LOC645937, NXPH4,
EEF1G, ZBTB48, DIS3, FASTKD5, NEU2, OR1S2, MAMSTR, HIVEP3, SCGB1D2, ZBTB44, UTRN, LETR1, MPRIP, LIN28B, ZNF880, UCHL3, AKT3, ABCC1, RBM15B, SMPD4, PCDH11Y, MST1R, PCDH18, RFPL3S, RPL17,
PACS2, EIF2B3, LANCL3, UBL4B, CCDC152, RPS14, RABL6, APOL5, CCDC177, MRPL45, YLPM1, ZBED8L, PHC1, HMGCS2, SEC61G, NAA30, KLHDC10, IQCF6, DLX4, TBC1D16, MYO19, RPL10, SLK, MYCT1, AHCTF1,
RPL32, OR10G8, GCNT2, CCRL2, ITFG2, ARX, KLK11, FAU, GOLGA8J, ARB2A, PABPC4, THAP2, LOC340085, LAD1, SLC25A6, ASPNAT, EYA1, ASB7, MCCD1, NBEAL2, SLC19A2, IL17B, HDGFL3, GTF2H3, KLK8,
CWC22, SULT1E1, SPINK5, FNIP1, MIA3, SCN1A, C1DP3, GOLGA2P3Y, RAB43, KLF8, THSD7B, TAF2, POLR2K, RASA3, NPIPB4, SRRM3, LRRC8B, TBX3, PLA2G4F, ANKRD36C, USP25, CLEC1B, RPL13AP20, ZNF525, CLDN15,
RIPOR2, PRICKLE4, ISG20, PEX6, C3orf36, LOC344593, SERPINF2, CWC27, ADRA2C, HTRA3, NOL6, FEM1A, GATAD2A, LEAP2, TULP4, ARSF

Low expression (388):
CLCN2, ITGA7, GBA1, CARINH, FAM86C2P, ZBTB11-AS1, MANBA, SLC44A2, GBA1LP, SLC2A8, FOXN3-AS1, ZBTB45, ITM2C, PTPRA, PLTP, ACAA1, ACAD9, FERMT1, PLIN5, POMT1, SMARCAL1, DNPH1, CCDC159, FXN, CYP2C8,
ACTR3C, ING5, NUP62CL, SCAND2P, MEST, BORCS8, POMGNT1, CST5, ZC2HC1C, PTPN18, NMUR1, DEPDC4, UROD, THAP8, NUDT17, PPM1E, GRAMD2A, CASP9, TMED9, ZNF425, SCAMP1-AS1, TXNDC11, FEN1, ATG101, NPHP1,
CHID1, UBL3, KRT10-AS1, CYP39A1, SDC4, MAOB, CFAP251, SH3BP1, SRPRA, COL16A1, SGSH, LGALS4, DNAJB1, CRELD2, FBXO3, FLCN, PDE6B, SPSB1, NTPCR, GNMT, TPI1, SEC14L2, ASTN2, NMNAT1, BCKDK,
FAM86C1P, ZSCAN5A, CLEC11A, CMTM1, FXYD3, TTC19, ABHD4, SKAP1, CYP11A1, RNF26, SPR, GPKOW, CST3, PEA15, PLA2G12B, ALG1, GIT2, NPY2R, NBR1, TPI1P2, NR1H2, LOC154761, SLC25A28, PPP1R3E, EGR3,
SDCBP2, MANBAL, GLG1, TMEM222, COLQ, CANT1, CHRFAM7A, SVOPL, CCNA1, PYCR2, LRRC23, AOAH, SLC61A1, MLYCD, OGFOD3, PTGER4P2-CDK2AP2P2, ZHX3, LRPAP1, SLC7A4, PARN, CBR3, TRIM51EP, PALS1, MAPKAP1, ZBTB7B,
CLTRN, IGSF8, OSCP1, TMEM238, RRP1, C11orf97, ENO1, MEDAG, ZNF438, ILK, BOC, MOV10L1, FAM86DP, DHRS7B, HSDL2, LAMTOR4, DNAJB2, DNAH14, TRIM26, TSPAN3, CTSB, LCE3B, C11orf68, OS9, PEX11G,
UBE2D4, TMEM9, ZBP1, LOC645166, TM9SF1, CHMP4B, SCT, TMEM42, MEIOB, TK2, SPTLC2, NIM1K, FZD10-AS1, TMEM186, RCN3, NEBL-AS1, ZSWIM7, BCAR1, TRMU, PRXL2C, CD81, CCDC40, PGM1, SCAP, IGLL3P,
GAA, CHRNB2, METTL1, SLC35F6, EIF4E3, PCED1B, C8orf44, PRMT9, MS4A12, PACRG, SMIM7, ABCF1, MICU1, CSPG5, MRPS28, B3GNT1, TMEM179B, PGAM4, GATD3, LNP1, DPH6, PJVK, HACL2, ANKRD13C-DT, WDR73,
CARTPT, GCAT, PTGR1, PREB, AQP8, CFLAR, KHDC1, RND1, MT1H, NXPE2, CYP2D7, APEH, ATPAF2, PCOTH, NPPB, PPT1, PDP2, TMPRSS5, RNF185, ASPDH, FLJ37035, MUL1, COG8, CTSA, CLRN3,
RNF13, PAAF1, LAT, RRP8, ULK4P3, RBM42, LIG1, PAGE4, DCBLD1, BPHL, CACTIN, CNIH3, KPTN, DAG1, ADAM22, METTL25B, LOC729732, DHRS1, EDARADD, NUP210, BAD, EMILIN1, C16orf95, POU2AF3, MX1,
LOC100288798, AVPI1, KIAA0319L, CLDN6, HEATR6, HSD17B6, CLC, COMT, SLC5A6, CERS1, CCN5, CFAP70, EMC3, MAP2K1, MCM4, TRMO, NRBP2, CIART, HSPA1L, PSTPIP1, ZSCAN32, PIGS, TIPE1, DHRS12, PNPO,
PIM3, PDE3A, MT3, AFG1L, MSRB2, STAMBPL1, LIPG, LOC100132319, TM9SF4, SP140, ECH1, NCSTN, P3H4, CSRNP1, EIF1AD, CENPS, OSBPL1A, NMU, ARHGEF10L, CYB561A3, SPICE1, KCNK6, P4HTM, UQCC3, PGAM1P5,
KLHDC9, WDR83, PYCR1, COA3, ZNF22-AS1, HYOU1, MEIG1, RETREG2, FAM117A, DGKG, ARHGAP5-AS1, SLCO1B1, CGN, ALKAL1, DHX32, GJB6, PSAP, IRAG1-AS1, SIL1, PARS2, TFPT, DDIT4, PIGT, PSMD4, DDB2,
UBXN11, CCDC166, STX4, LINC-PINT, TNNI2, CPS1, LOC439933, INTS5, PKIG, GEMIN8P4, TMUB2, PITPNB, FLII, GPAT4, TMEM231, TRIL, WASH2P, SIRPA, ATP4B, TMEM25, ZC3HC1, ALDOC, SPOUT1, HSPA4L, ASTN1,
UCMA, PSAT1, RNF14, AMPH, TARBP1, HMGCL, ELOVL3, BCAS4, FKBP2, SLC25A38, SSNA1, GSTM2, LINC02909, ZNF582, EVPLL, ZNF394, FLJ25758, ABHD11, UBL7, ART3, ZNF544, CHD1L, GPC4, KRT8, TGM5,
TNIP1, C1QTNF9B, PTK2B, FGGY, PCBD1, FAM222B, MYDGF, PGAM1, C1orf198, ROPN1, ATP6V0E2-AS1, ZCWPW2, CFAP47
